Organism: Homo sapiens
Source: ChIP-Atlas target genes
Method: ChIP-seq peaks within 1 kb of the transcription start site, averaged over public experiments; at most 1,000 genes are listed

Genes ranked by mean peak score (1000):
NPAS4, XKR7, IQSEC3, CELSR3, HTR5A, INSM2, CPLX2, RAB37, CASC3, GLRA1, L1CAM, MTRNR2L2, SCRT1, EPHA10, BARHL1, POLR2J3, CHGB, MTRNR2L8, MESD, MAPK8IP2, STAT6, SNAP25, LRP6, STX16, RANBP3,
GBA1, BRWD1, SF3A3, PSMD3, SCRT2, NUF2, GRPEL2, COG7, ASPHD1, ANKRD36C, USPL1, HMGB1, H4C12, TMEM242, MTF2, PRKAR1A, H4C15, H4C14, ANKRD36, STX18, DTD2, DCP1A, CYP4F11, GCFC2, ZMPSTE24,
NTSR2, HEXIM1, FRA10AC1, ARHGAP28, SST, LHFPL5, SAMD4B, HECTD1, SUPT3H, SMG7, SRRM3, C15orf61, REXO4, MRPS31, FBXW4, SYNCRIP, KCNK12, KDM3A, ZSCAN22, ITGB3BP, EFCAB7, ZKSCAN2, WASF2, EIF2D, NDUFS7,
ERAP1, MED23, PCNA, TFPT, PRPF31, CCDC92B, TEX19, MRPS35, GPR137, SLC24A1, INTS14, WDR36, TMEM248, PHF3, BAG6, CHRNB2, CHRM4, PTPRS, HDAC2, CCDC88A, C17orf58, PEX3, ADAT2, TRDMT1, CPPED1,
AJUBA, NPPB, NDUFS3, MRPL21, KBTBD4, IGHMBP2, HDAC1, TUBGCP3, FAM227B, DTWD1, GTF2H2C, PMS2, AIMP2, FEM1B, AURKAIP1, IKZF3, NOP16, HIGD2A, ALKBH3, SPACA6, HPCA, SLC25A21, ATXN7L2, ANP32E, ZNF383,
GTF2H2C_2, KATNA1, TEFM, SOD2, MMP24, INTS12, GSTCD, MRPL48, HBQ1, GMNN, SRSF6, H4C11, TARS3, ANK1, DMAP1, ITFG2, ACYP2, PAXBP1, STMN3, C10orf88, UBE2I, GTF2H2, ZNF71, SLC25A53, RBM28,
AATF, GSTA4, NOTCH2NLC, RPL37, MVK, KMT2D, PMVK, SNRPB2, THNSL1, SMG8, PTPRN, DRG2, DPP8, DPY19L4, CLTC, NUBP1, LEMD3, DSTYK, HES3, EPM2A, SMAP2, FUS, NANP, POLR3B, CCDC97,
SEZ6L2, TMEM41A, ZNF790, NOTCH2, HDAC4, ZYG11B, TRIP4, RABGGTA, CDK5RAP1, ZNF527, TSHZ2, SEZ6, SEMA6D, RTTN, RABGAP1L, ZNF829, ZNF568, GFRA1, EIF4A3, ZSCAN25, ZBTB45, SRFBP1, LRFN2, FAT4, SLC2A12,
SSBP1, PAFAH2, MAN2C1, WTAP, SOX8, MKLN1, LMF1, ABCC6, HEMK2, BCL9, ZNF529, PTP4A2, HDDC2, VGF, RBSN, CCAR2, RPL5, ZNF773, TRIM67, LRRC59, TMEM181, NME1-NME2, NME1, GOSR1, LUC7L,
SMN2, SMN1, SCGN, SAYSD1, PRRT4, IFNAR1, ODAD2, TRUB2, TMEM106B, RFC2, HOXB13, COQ4, CDC27, AKAIN1, GTF3C5, AMZ2, RBBP5, ASCC3, AP3S2, BMS1, TRMO, TRIM44, MRPL40, HIRA, FAM177A1,
HARS2, HARS1, FERMT1, DYNLT2, ERMARD, TRAF6, RAG1, DHRS4, GBE1, ADPGK, LCLAT1, CCNL1, ERRFI1, C6orf136, TRAPPC9, PET117, KAT14, ANKRD36B, MDM4, AUNIP, NSFL1C, TNPO3, EFCAB13, TOR1AIP1, SLC35A3,
CAMKK1, C1orf21, SPRING1, RNFT2, ORC4, NTNG2, MBD5, MRPL39, STXBP3, CSE1L, OGDHL, NME2, KDM5C, HEXA, CABIN1, ZNFX1, RPS7, EVI5, ZGPAT, NCOA5, CNTRL, C5, ARFRP1, ZNF382, IGDCC4,
FBXO22, UBE2D3, THOC3, PAIP2, EIF4G2, NHEJ1, RIOK1, RAB5B, CCDC59, CAGE1, POLE4, SIRT5, ZKSCAN8, HUS1, ZCCHC24, UBE2Q1, NOTCH2NLA, MBIP, SPDYE14, SPDYE10, MARCHF4, PRKRA, PJVK, EXO1, CMTR2,
XPO5, SLC11A2, POLH, HEATR5A, ZNF260, TSEN54, SUPT7L, SLC4A1AP, LATS1, CASKIN2, ODC1, NOL7, ADAR, STK25, PLEKHM3, CATSPERG, EIF1AD, BANF1, DCAF10, LOC100287896, LIPT2, H4C8, ARFGEF2, CDIP1, BTN3A2,
ZNF337, TMEM98, CCDC91, WDSUB1, FUCA2, ARL6IP1, RSPH4A, SLC7A6OS, PRMT7, PRMT2, UCKL1, KANSL3, INTS2, ZFP30, ZC3H6, UFL1, LAMTOR5, CPQ, DRC8, RPS4X, NFYC, VTA1, PIP4K2B, NMBR, MTIF2,
FITM2, RNPS1, NUFIP2, COL6A1, CEP68, CDC73, RFC1, ENDOV, RFX1, CYB5R4, ZNF233, RMND5A, PCTP, GTF2H4, DYNLT1, SPRED1, PGBD5, WASHC4, TSFM, SLC12A5, CCT2, ATIC, ADAMTS10, ZNF566, MFAP3,
FAM114A2, SLC35F5, SLC35E2B, RPS15A, ATAD2, ACBD6, DNAJC9, PSMD8, CLVS1, MAVS, DDX1, ARHGEF16, WDR11, WDR74, SMIM8, ABCA5, XRN2, RPL27, COMMD1, CCT4, WDR26, POLR3E, BICDL1, PAQR4, C1QBP,
TMED10, SRCAP, LOC730183, KMT2A, TM9SF1, CHD1, SLC39A3, RPLP1, MAGI2, GTPBP3, DYNC1I2, ARHGAP5, SPSB1, PSMG4, KLHL32, CASP7, ANKAR, UBE2J1, ZNF827, PHIP, KGD4, L3HYPDH, JKAMP, ECE1, ZNF451,
PNPT1, CCDC167, HSPE1-MOB4, HSPE1, HSPD1, SAR1B, RPL15, NKIRAS1, LTV1, DHRS4L2, ZER1, TOMM5, SNAP47, MIPOL1, JMJD4, TRPC4AP, SLF2, RNF130, HAAO, NUP62, IL4I1, ATF5, TCAIM, RSRP1, PCNX4,
ATP5F1E, THUMPD2, SEH1L, RPL38, MARCHF7, E2F6, H4C3, G2E3, ZSWIM7, TTC19, TATDN3, NSL1, ARSA, SRSF11, IPO4, NAE1, GOSR2, CBX1, VPS13B, NRSN1, ZFP1, TIGD1, RTEL1, EIF4E2, C1orf53,
ZZEF1, ZNF471, HECTD2, DNAJC6, CYB5D2, ENOSF1, COQ9, CIAPIN1, ZNG1A, SRP68, CHD4, PYURF, PIGY, HERC3, YWHAE, AP2S1, NOP14, GRK4, PEX39, OBSL1, NOL8, INHA, GPHRA, CENPP, VRK2,
TMEM259, PM20D2, GMCL1, SNRPB, PTPRU, PKIG, MTR, CCDC107, ZNF302, RPL37A, MRPL44, CRH, CISD1, ADGRG1, TUT7, TMX4, HNRNPA0, CDCA7, SNX5, RASD2, MGME1, CDKN2C, ZBTB49, TOP3B, STIP1,
MNMIP1, PKM, LYAR, GTF3C6, DHDDS, TMEM222, GINS3, ZBTB40, UTP18, RAB7B, PRKDC, NDUFA2, MCM4, MBTD1, IK, DCP1B, WBP4, VWA8, RUSF1, ELF1, CFAP20, ZCCHC7, TAB1, TAMM41, ACTN2,
SELENOH, SARAF, PTPDC1, PRCC, METTL8, DCAF17, CISD2, CEP192, BLOC1S5, UBE3B, HAUS4, CDK5RAP3, C2orf69, ZNF391, TDRKH, GPCPD1, SMAD5, DDX46, ZNF165, PHLDA1, NGDN, NDUFAF6, ATP5MF-PTCD1, ATP5MF, TBCA,
MTMR2, ZFYVE27, TMEM18, TCTN3, PERP, MRPS26, FAM228B, CALM1, TRIAP1, SDR39U1, RBM12, RAD54L2, MTX2, MBTPS2, SLX9, CPNE1, USP30, PIGF, OLA1, KAT7, CRIPT, TGOLN2, NINL, KCNB1, ITPRID2,
COA6, C9orf40, TMSB10, ROMO1, NFS1, HM13, GOPC, LSR, ERBIN, CACUL1, ZNF326, UNC80, NBN, KLHL18, KIF9, TBCD, RPL36AL, RPL26L1, RASGRF2, MMAA, MGAT2, STAT1, MSANTD2, KCTD15, CNPY3,
BCAR3, TSEN15, RPS3A, RBM18, RBKS, MRRF, BTN2A2, BABAM2, AHI1, TENT2, DDX18, ARFGAP3, RAD50, PSPH, PNPLA6, NSA2, GFM2, CCT6A, ABCA3, ZNF850, MOB4, GDAP1, GABPB1, FAN1, STT3B,
SPOP, PSMD14, ETAA1, DNAJB12, ADPRS, ABCF1, ZBTB35, WASHC2C, USP4, USP14, TBC1D19, SCFD1, EXD2, ATR, USP40, POLR2D, PCMTD2, OTULIN, TTC36, TMEM25, MXD1, MEF2A, ELOVL2, UBE2L3, TVP23B,
NT5C, GTF3C3, C2CD2, BRMS1L, ADAT1, ZNF181, WASHC2A, VMAC, PGRMC2, NDUFA11, MRPL58, MRPL17, ATXN7L3B, MYO9B, MFF, HAUS8, IFT38, TOB1, KLHL20, GRM1, GDAP1L1, FANCL, CUL7, CD302, ARHGEF7,
SCAPER, OCIAD1, MRTFB, ZNG1E, ZNG1C, APMAP, ADI1, UBE2V2, PRORP, PPP2R3C, MEPCE, IRF9, GARS1, ASNSD1, ASDURF, SRSF1, PCIF1, H3C3, CHRNA7, RPS6, REX1BD, H2BC26, H2AC25, CFDP1, C3orf52,
SLC39A6, SELENOT, MIA2, LUC7L3, GTF3C4, DDX31, ACTR8, WDFY1, MTCH2, EAPP, COPS6, ZNF654, ZNF567, UNC13B, TSN, SNX6, NOC3L, CGGBP1, CA11, AMMECR1L, ZSCAN30, NARF, MYO3A, MUC1, DLAT,
COX18, ZNF691, ZNF461, NRBP1, HPS5, GTF2H1, GADD45GIP1, SLC25A10, RSPH3, RNF6, MAP1LC3B, FBXO31, CENPS-CORT, CENPS, BLOC1S2, ALDOA, ALDH18A1, MLH3, GABARAPL2, SMAD2, NRL, DENND6A, DCAF11, CEP131, AHCY,
AGK, TRIM27, TACO1, SECISBP2, RAB4A, HACE1, CFAP298-TCP10L, CFAP298, TMEM186, SLC3A2, SF3A1, PMM2, KAT5, JMJD1C, CDKN2AIP, CCDC157, UQCC2, RANBP2, NOM1, MOB3A, LRP2BP, IZUMO4, CSTF1, AURKA, ANKRD37,
ZNF460, TAF1B, SKP1, MED31, MARCHF5, DHX40, CPEB3, C17orf100, STK4, PPP1R3E, LMTK2, BLOC1S6, ZNF624, SYP, RHBDD3, NBPF1, EWSR1, COQ8A, CLPP, CLK4, SLX1B, SLX1A, SLC36A4, PRDX1, LRRC8B,
HACD2, EFTUD2, DNAAF19, BOLA2B, BOLA2-SMG1P6, BOLA2, UBE2QL1, TBC1D13, SEMA3G, RPL31, PSMD6, POGK, PEDS1-UBE2V1, PEDS1, LIN9, ECHDC1, COG2, AP3B2, TSPYL1, RBL1, NCKAP1, LTN1, IST1, EIF3CL, EIF3C,
DSE, ANAPC11, ALYREF, ZNF25, SKAP2, SEC31A, PUS10, PSME1, PEX13, NOP9, NUCLEOLIN, DHRS1, ZNF180, TPD52L2, TMEM101, TAF5, POLG, EIF2S2, EIF2AK1, BAZ1A, ADK, TP53RK, HACL2, CERS6, CEP295,
CDC6, PARL, ATAD2B, ACAT2, ZNF518A, ZNF292, STARD7, STAM2, MRPL52, FBXO7, AGPS, WWOX, USP15, SECISBP2L, RIPK2, PPM1D, H4C5, DNAJC11, CREBZF, COMMD10, BPHL, ACSL3, EEF1AKMT1, DDX41, COX16,
ATG10, AIP, VMA12, TASOR, RPS12, RPL29, PSMD12, PREX2, POLDIP2, PMPCB, LZTS3, ICA1L, FBXO5, CST3, ZNF517, VHL, RDH14, PCK2, NDUFB2, MIS18A, MDM2, MAP3K4, H3C13, GPR158, USP36,
TTPAL, TTC28, TINF2, PPP1R3C, PDPR, HHATL, BCAS3, ARL5A, TRIM33, PPP1R3D, NME6, MARCHF6, GGA2, GATAD2A, FAM217B, CIAO3, AP1G2, SULT6B1, RPL10A, MRPL12, DNAJC27, CUL5, CHRFAM7A, CEBPZOS, RIMOC1,
TTC3, TRMU, PIGP, PDE4C, PCID2, PAF1, LNPK, HERPUD1, CUL4A, B3GALNT2, ZNF76, VPS16, IFT56, SNRNP70, SAXO1, RRAGA, PCED1A, P3H4, NAA20, CHGA, CCDC138, ARL14EP, UBR4, SLC25A46, SETD6

Factor: GLI4 (GLI family zinc finger 4)
